# Horsepox virus HSPV166 (Rossmann-fold NAD(P)(+)-binding proteins)

Organism: Homo sapiens
Source: Enrichr library Virus-Host PPI P-HIPSTer 2020
Set type: human proteins that interact, or are predicted to interact, with a virus or viral protein
Resource: http://phipster.org/

Genes (78):
AHCY, AK7, AP2A1, ARHGEF4, ATM, BDH1, BDH2, BRCA1, CBR4, DECR1, DECR2, DHRS1, DHRS11, DHRS12, DHRS13, DHRS3, DHRS4, DHRS4L1, DHRS4L2, DHRS7, DHRS7B, DHRS7C, DHRS9, DHRSX, EP300,
FAR1, FAR2, FASN, GALE, GFUS, GMDS, GRB2, HDAC1, HPGD, HSD11B1L, HSD17B10, HSD17B12, HSD17B13, HSD17B2, HSD17B3, HSD17B6, HSD17B7, HSD17B8, HSD3B1, HSD3B2, HSD3B7, HSDL1, HSDL2, KDSR, MAT2B,
NDUFA9, NMRAL1, NSDHL, PAICS, PECR, PFAS, RDH10, RDH11, RDH12, RDH13, RDH14, RDH16, RDH5, RDH8, SCCPDH, SDR16C5, SDR42E1, SDR42E2, SDR9C7, SIRT1, SRC, STAT1, STAT3, TDH, TGDS,
UXS1, VCP, WWOX
